Organism: Homo sapiens
Source: ChEA3 tissue library, retina
Content: genes co-expressed with the factor in samples of this tissue

Co-expressed genes (300):
ARL13B, RNF170, GPR160, KLHL8, UBL3, CADM2, TMEM237, LNP1, CAMSAP1, NKIRAS1, VPS37A, IFT70A, BBS7, ELOVL4, CCSAP, ACSL6, PROM1, WDR17, ANO2, TIGD4, EXOC6, ABHD17B, MTMR7, LHFPL3, MAP3K1,
THSD7B, CPE, AIPL1, GLMN, RALGAPA1, PDE6B, NRL, USH2A, ZDHHC2, SV2B, SSX2IP, IMPG2, ZPBP, HOOK1, JAK2, RASSF2, RP1, AP3M2, DENND5B, HECTD1, CPEB3, PRPH2, DISC1, DPY19L1P1, ZNF782,
RIMS2, SFMBT2, CATSPERT, FSBP, DNAAF11, PLCH2, RAB18, SEC24B, UFSP2, SYT9, SYDE2, YPEL2, MOAP1, ABCA4, SCAF8, GUCA1B, FMN1, RS1, OXR1, UNC119, WDR20, TULP4, CPLX4, GUCY2D, SERF1A,
SYNPR, FAM169A, LRRIQ1, FAM171B, ZRANB1, LRIT1, CNKSR2, CFAP210, CA2, ARFGEF1, KBTBD3, SAXO6, GAD1, GNAT2, SYT1, CFAP47, TMED4, TTC33, SERF1B, FGD4, BBS12, IMPG1, UNC13B, CLCN4, FBXL17,
SAMD7, PLCXD2, TPD52, ROM1, CACNA1F, AGTPBP1, TRPC1, IFT88, STX3, GNB1, KCNV2, GABRG1, HIPK1, IGSF11, DDC, SLC6A6, CDKL2, CACNB2, TMEM215, EPB41L5, UBR3, WDR47, PAIP2B, ANKRD12, FRMPD2,
DGKE, ACBD5, TMEM196, CABP5, KCNA5, THSD1, SWT1, BBS9, STPG2, FRMPD1, ARHGAP5, PARGP1, ZC3H6, DNAI7, PCDH15, MYO3A, ATP8A2, GUCA1A, WI2-1896O14.1, LRRC8B, LRRC37A15P, RAD54B, TJP2, LRIT3, TTBK2,
AGGF1, CNNM4, PIWIL4, CNGA1, FABP12, SLC4A7, CCDC177, CDK13, MAP7, GPR137B, CRX, SAMD11, PPP2R2B, DNAH7, LRRC39, CRY2, ELMOD1, SYP, LMTK2, RBP3, ULK4, PHLPP2, SLC25A25, SCAPER, GPATCH11,
KRT222, TRAJ45, VWA8, HS6ST1, SERPINI1, DOC2B, TMEM232, FSTL5, FSCN2, ZBTB34, ABCD2, MAP2, TTC3P1, ATP6V1B2, POC5, DNAJC6, RRH, RP11-403I13.4, LIFR, KLHDC1, DENND4A, AL356053.1, SERINC4, CFAP46, TRAJ46,
TULP1, SLC4A10, TRIM23, BRD10, ZZZ3, CACNA2D4, DIRAS2, ALMS1, CEP192, RP4-791K14.2, GNAT1, SAG, ZFAND4, RSBN1L, SETD3, DRD1, GRK1, GKAP1, EXOC8, GRK4, FAM149A, DDB1, SIK2, IFT46, FSD1L,
SLC1A2, PDE6A, EML5, DUSP26, ALDOC, GSKIP, RP5-1187M17.10, RBSN, PRR35, CNST, SOWAHA, ZNF91, MINAR1, CCDC146, DNM3, RAB28, PTPN13, ZNF540, RGS9BP, PLA2G12B, CHD9, MAK, MARCHF1, AQP4, AMPH,
ECEL1, RABGEF1, EML6, MCUR1, NEK4, KIFAP3, HTR1F, PIH1D2, DCLK3, OR3A2, GDF10, RPGRIP1, CRYM, PPM1B, AHI1, ELSPBP1, TDH, RORA, KRT8P46, TLCD5, CEP112, PCP2, USH1C, PANK4, RAX2,
CADM1, LGALSL, MRPL35, TRAJ39, GLB1L2, GNB5, SIPA1L2, RGS9, OLFM3, SPTBN5, C2orf42, PRKACB, HPCAL4, SLC34A1, FBXL5, PDCL, GPR37, AL513412.1, CAMK2D, CWF19L2, SENP6, OR5P3, CNTN4, PDZPH1P, NSF

Transcription factor: MYNN (myoneurin)
